PATZ1 (POZ/BTB and AT hook containing zinc finger 1)
Homo sapiens, DoRothEA, low-confidence levels D and E

Confidence scale: A (highest, curated) to E (lowest, predicted from motifs or co-expression)

Confidence E, negative mode of regulation (692):
CABIN1, FCSK, ZNF696, FAM186B, ZNF135, CIRBP, TMED4, PLPP2, ZNF396, SLF2, IFFO1, PRPF6, MPP3, ZNF2, ITGB1, ZNF599, PLD5, MEX3D, IRX1, ADORA1, ATP6V0E2, MMD2, ZSCAN2, TCF3, PRRT1,
COA5, POLR2C, ACVR2B, MANBAL, TRAPPC8, ZIK1, ZNF212, VMA22, TNRC18, THYN1, IL11RA, SELENOM, CHST14, COPS7B, MRPL10, GDPGP1, WDR6, STON1-GTF2A1L, ZNF516, UBE2J2, TMPRSS2, CMTM8, ARID3B, MBLAC2, ANKRD50,
RAD54L, TOX2, SYT2, DZIP1, WDR5B, RASA4B, ARIH2OS, IFT70B, FGF3, L3MBTL1, RIBC1, ATF6B, NR2F6, ZC3H4, PXYLP1, TTLL1, CAMSAP1, MBTPS1, NIPSNAP1, UNKL, SETMAR, GKAP1, AUTS2, IFT140, RND2,
SRCIN1, METTL16, NACAD, APOBEC3F, SIDT2, FKBP8, SALL2, AKT2, SOX1, TARBP2, ZNF512B, GMPR2, COMT, ZNF606, TTC12, TP53, TNFSF13, INPP5J, KLHDC9, OLFM1, TEX101, ZNF391, CLTCL1, ANKS6, NOVA2,
RASA3, TMEM63B, ZNF624, VPS39, RTL10, RAB36, DHX58, NFIA, ASH1L, SLC25A38, GPR78, SMAGP, USP51, ARID1A, TIRAP, TTYH2, SWSAP1, H6PD, AMT, B4GALNT3, UROD, UNK, ZNF480, DOCK5, POLL,
SH3BP4, KLF4, TMEM8B, ZNF865, TGIF2, IRX4, CYP27A1, HCN2, PRR12, FGFBP3, GHDC, PRMT7, TRMT61A, FAM117A, CLSTN1, KPNB1, ZNF33B, AKAP1, GSPT2, ZFTA, ABI3BP, DALRD3, PLEC, MRPL14, FGF19,
YES1, ZNF486, GNG4, NICN1, RPRD2, BAMBI, ZNF174, TSSK6, BTBD2, THRA, ARPIN, VMAC, METTL25B, XPC, ALOX5, MSMO1, VPS72, TMEM80, SLC43A2, SEPTIN9, JUND, SUOX, NFYC, PBX3, GRIK3,
PTGIS, SLC27A1, ASB13, DPF2, POLR2J, ABCB4, ADAR, ACP6, TMEM187, EPHX2, KCNK1, ZNF213, DCLK2, TRAM1L1, FAM221B, ZNF532, NEK8, SMG7, ALKAL2, RAB11FIP4, SLC35E3, TK2, JPH3, PRR3, DCP1B,
ZNF263, TTC8, PLEKHA6, TRIM24, C14orf93, ZNF517, PAFAH1B1, PIP4K2B, PPP1R26, CRTC1, CAMK2N2, ZNF446, KCNQ2, IMPDH1, TMEM268, GSE1, C11orf86, GFER, ZNF491, IFT70A, KAZN, PBX1, FHOD3, CCDC106, ZBED1,
HOXA1, VAMP2, ITM2B, STUM, TGIF2-RAB5IF, CNNM4, ANKEF1, CNOT4, PTCH1, SLC41A3, LDB1, NEK9, GRID1, ZSWIM1, DOK1, LPXN, DBN1, HIRIP3, ZNF594, CACFD1, FRS3, TTC36, RAI1, ZNF425, CALM1,
ASPG, PRRT3, TEX22, LTBP4, KIAA0319L, MCM2, SMIM10L2A, CACNG4, TMEM94, CZIB, ITFG2, B4GAT1, PKDCC, GH2, LCOR, CRACR2A, TBCD, FAM174B, MXD4, ALKBH4, NUDT12, MRPL49, DAP, RBM4B, HID1,
SLC35B2, CDPF1, FAM171A1, FXYD7, PGAP3, NPAS4, IGLON5, CACNA2D1, POFUT1, ASTE1, ZNF549, FBH1, RIMS1, ZNF853, CASP2, HRH3, TARS2, ABHD14B, KLHL22, ABHD12, CCDC8, IRX6, SHANK3, PLXNB2, ZNF554,
ZNHIT3, VPS26B, FAM120C, MSI2, SH2B1, STX17, MAGEF1, ATF1, CDK20, COG8, ARSD, ZBTB3, MACROH2A2, SKIDA1, DNAAF5, SCRN2, PLPPR3, PLEKHA7, DGCR2, DNAJB5, CPZ, ZNF737, SIX5, SNX30, WFS1,
CHDH, MED29, ARG2, ZNF500, WRNIP1, ZNF311, ZBTB14, FNDC3A, PIK3IP1, CPNE3, OBSL1, CUL7, PHF12, FIBP, PDE4C, ZNF687, TRIM68, SLC46A1, NUTM2D, CTXN1, ACBD4, SEMA4D, NUDCD3, DDO, PRSS12,
GNPTG, TLCD3B, MEAK7, EBI3, EHMT2, ERBB4, SPOUT1, CEP89, NPTXR, NR2F1, ZNF827, LRP5, BBS4, LRRC47, NOL4L, SNAP47, ZNF385C, CLOCK, ONECUT2, POLR2E, LRTOMT, MAP3K1, MICU3, GAS6, CREB3L4,
BCL9, PRDM6, IL17RE, SHANK2, INTS10, CLBA1, SUSD6, HVCN1, FGGY, USF2, B3GAT1, NOVA1, CBR3, PXMP4, IVD, POU3F3, UNC119B, VPS11, ZNF763, TBL1XR1, ANAPC2, HS3ST6, ZKSCAN2, NUMA1, TMEM132C,
SH3BP1, POLR2G, ADAMTS13, C2orf81, GPC1, ZNF16, TKFC, ZNF646, ELAC1, CBX4, NSUN5, ZNF142, ARHGAP22, AP3B2, ERMARD, TAFA5, JAKMIP1, ARFGAP2, FGFRL1, YBX1, CRLF2, GABRA2, GNAQ, SLC2A11, IFIT2,
PDE9A, PRR5-ARHGAP8, ZNF444, COQ4, FAHD2B, CMTR2, PDIK1L, NPIPB9, RMDN2, VAC14, HMGN3, ZNF839, BEND5, ZCCHC3, ZNF496, TNS3, SOX13, SLC35H1, NINL, AGBL5, KIF22, NAA10, COX11, TMUB2, CNNM3,
ZSCAN25, ZSWIM5, ERMAP, JAZF1, SATB1, METAP1, MANEAL, VANGL2, DRC3, FAM181B, ARHGEF17, SLC25A53, ARAF, PTPN18, MTHFSD, MARCHF9, GPR62, DNAL4, ZNF362, ORAI3, CACNA2D2, SCAMP4, CRIM1, WDR37, MORN4,
CAMSAP2, SARM1, STON1, DLGAP4, MAGED2, ING4, MIEF2, EEIG1, MPV17L, CMIP, TSPOAP1, CHST10, USP11, SCYL3, EHBP1L1, MEGF8, KDM2B, PDE10A, USP20, PRDX6, RAB20, USP22, TFCP2, GPR137B, BCAS4,
RCOR3, MKS1, ZNF319, CHD4, MX2, FZD2, FOLH1, MCM5, YIPF6, TMEM42, CBFA2T3, PPARG, NLRX1, NEO1, ATRAID, APOE, KCTD2, OGFOD3, RXRA, HACD4, CPLX1, CBX2, FOXP4, TMEM185A, ZNF671,
ATP1B3, BRSK1, ZNF747, SELENBP1, TRIM65, MSANTD3, KCNK2, ZNF74, FAM53B, PDE6B, PCSK1N, SLC6A8, HOATZ, UBE2E3, TYSND1, LRRC4C, NSD1, SPPL3, GPRC5B, GRTP1, SYNE4, RAP1GAP, DNALI1, SLC29A4, SIRT3,
HNRNPF, CHRNA7, ZSCAN26, GRINA, RUSF1, NPIPB6, NEIL1, TRHDE, TAB1, GCNT3, XKR8, TFAP4, FAM168A, HEXIM2, BBS5, BGN, FAAH, PODXL, SCRT1, KBTBD2, LZTS3, CDKN2A, AIG1, DCAKD, RGS17,
PDGFA, TMEM25, TJAP1, GID8, PARP3, NHLRC4, UBAP1, SLC30A3, ABHD6, FRAT1, ERLIN2, GNG7, REPIN1, TCEANC, ABCB9, ANKRD16, USP30, DVL2, PYROXD2, MIA3, TMEM9, INCA1, PAK1, SHF, ACTN1,
UBE2I, QSOX2, TLE2, TAPBPL, SIPA1L3, USH1G, ZNF835, IDI1, KAT14, ZMAT1, ZNF837, ARHGAP33, FJX1, LMBR1, TMEM101, RBM43, OSR1, SUFU, UBTF, DET1, C17orf75, ZBTB18, LGI4, SMYD5, IQSEC1,
CCDC24, ANKRD6, DIDO1, ZXDC, FBXL20, FHIP1A, EPB41L1, CMAS, CXXC4, XYLT2, SHROOM2, B4GALNT4, C3orf18, HYAL1, TTLL12, SPATA31A6, ESRP2, ST6GALNAC6, ZNF740, PYGB, KDM8, DCUN1D1, BET1L, NCS1, UBE2D4,
WNT7A, RFXAP, IQCK, ZFP64, USP19, NFATC1, PYGO2, ARRB1, RASA4, PMS2, NSD2, TCTA, CERS4, PRR5, GAREM2, ENDOV, TCTN1, TBC1D13, TMEM231, TMEM253, TCTN2, RPAP1, BRF2, UBP1, FNBP1,
CD200, ERBB2, PCYT2, DIS3L, MICAL1, ZNF775, JADE2, FN3KRP, BRD3OS, DLG3, TTC31, RPA2, ZNF503, POC5, HMGN2, BSDC1, DHFR2
